Organism: Homo sapiens
Source: DSigDB
Evidence: ChEMBL activity

Targets (3):
- CYP1A2 (cytochrome P450 family 1 subfamily A member 2)
- CYP2C19 (cytochrome P450 family 2 subfamily C member 19)
- CYP2C9 (cytochrome P450 family 2 subfamily C member 9)

Compound: Carbimazole
